# phosphatidylinositol transfer activity

Organism: Arabidopsis thaliana
Source: Gene Ontology annotations
Aspect: molecular function
Evidence codes: IBA biological aspect of ancestor; IDA direct assay

Removes phosphatidylinositol from a membrane or a monolayer lipid particle, transports it through the aqueous phase while protected in a hydrophobic pocket, and brings it to an acceptor membrane or lipid particle.

Genes annotated directly (1):
- AT5G63060 (Sec14p-like phosphatidylinositol transfer family protein): enables, IDA PMID:32245810; IBA

Genes annotated directly: enables, IBA (18):
- AT1G19650 (Sec14p-like phosphatidylinositol transfer family protein)
- AT1G22180 (Sec14p-like phosphatidylinositol transfer family protein)
- AT1G55690 (Sec14p-like phosphatidylinositol transfer family protein)
- AT1G75170 (Sec14p-like phosphatidylinositol transfer family protein)
- AT1G75370 (Sec14p-like phosphatidylinositol transfer family protein)
- AT2G16380 (Sec14p-like phosphatidylinositol transfer family protein)
- AT2G18180 (Sec14p-like phosphatidylinositol transfer family protein)
- AT2G21520 (Sec14p-like phosphatidylinositol transfer family protein)
- AT3G24840 (Sec14p-like phosphatidylinositol transfer family protein)
- AT4G08690 (Sec14p-like phosphatidylinositol transfer family protein)
- AT4G36640 (Sec14p-like phosphatidylinositol transfer family protein)
- AT4G39170 (Sec14p-like phosphatidylinositol transfer family protein)
- AT5G47510 (Sec14p-like phosphatidylinositol transfer family protein)
- AT5G56160 (Sec14p-like phosphatidylinositol transfer family protein)
- COW1 (Sec14p-like phosphatidylinositol transfer family protein)
- SEC14 (Sec14p-like phosphatidylinositol transfer family protein)
- SFH12 (SEC14-like 12)
- SFH3 (SEC14-like 3)

Identifier: GO:0008526
Synonyms: phosphatidylinositol carrier activity
Parent terms: is a lipid transfer activity
